Organism: Rattus norvegicus
Source: Rat Genome Database disease ontology annotations
Further genes annotated only to more specific terms: 3311
Evidence codes: ISO sequence orthology

Genes annotated directly (14):
- C9orf72 (C9orf72, member of C9orf72-SMCR8 complex): ISO from CTD PMID:33661518
- Col2a1 (collagen type II alpha 1 chain): ISO PMID:19430638
- F2 (coagulation factor II, thrombin): ISO PMID:15077257
- Il18 (interleukin 18): susceptibility, ISO PMID:16273766
- Il1b (interleukin 1 beta): ISO PMID:26654556
- Mthfr (methylenetetrahydrofolate reductase): susceptibility, ISO PMID:16299146
- Nat2 (N-acetyltransferase 2): ISO PMID:17487534
- Pomc (proopiomelanocortin): ISO from CTD PMID:4340068
- Rpgrip1l (Rpgrip1-like): ISO from CTD PMID:17558407
- Scd (stearoyl-CoA desaturase): ISO from CTD PMID:21661758
- Tlr2 (toll-like receptor 2): ISO PMID:16146574
- Tlr3 (toll-like receptor 3): ISO PMID:16146574
- Tlr4 (toll-like receptor 4): ISO PMID:16146574
- Tnf (tumor necrosis factor): disease progression, ISO PMID:12186498

Disease: eye disease
An eye and adnexa disease that is located in the eye.
Identifier: DOID:5614
Synonyms: eye diseases; eye disorder
Parent terms: is a sensory system disease
Child terms with annotated genes: Cogan syndrome (2); agenesis of corpus callosum, cardiac, ocular, and genital syndrome (1); corneal disease (230); leprosy (34); amblyopia (48); microphthalmia (118); lens disease (257); scleral disease (3); globe disease (7); ocular motility disease (595); visual pathway disease (178); lacrimal apparatus disease (122); blindness (97); Marfan syndrome (98); glaucoma (185); optic nerve disease (483); pupil disease (24); uveal disease (1017); conjunctival disease (68); eyelid disease (300); retinal disease (849); ocular hypotension (1); fundus dystrophy (424); Vision Disorders (304); eye adnexa disease (158); Eye Manifestations (11); Ocular Neovascularization (67); Hereditary Eye Diseases (617); NEURODEVELOPMENTAL, JAW, EYE, AND DIGITAL SYNDROME (1); Asthenopia (1); NEURODEVELOPMENTAL DISORDER WITH VISUAL DEFECTS AND BRAIN ANOMALIES (2); Eye Neoplasms (826); Neuromuscular Oculoauditory Syndrome (2); Eye Hemorrhage (7); Eye Injuries (12); MORM Syndrome (1); Encephalocraniocutaneous Lipomatosis (1); Cerebellar, Ocular, Craniofacial, and Genital Syndrome (1); Eye Infections (58); Eye Abnormalities (376); ocular hypertension (201); orbital disease (158); scotoma (5); vitreous disease (30); toxocariasis (3); eye degenerative disease (571); refractive error (923)
